Stomatin family (STOM)
Homo sapiens, HGNC gene groups

References: PMID:21501885.

Identifier: HGNC group 1734

Members (5):
STOML1, STOML2, STOML3, STOM, NPHS2
